# Maxillofacial Abnormalities

Organism: Rattus norvegicus
Source: Rat Genome Database disease ontology annotations
Further genes annotated only to more specific terms: 504
Evidence codes: IDA direct assay; ISO sequence orthology

Congenital structural deformities, malformations, or other abnormalities of the maxilla and face or facial bones.

Genes annotated directly (2):
- Mthfr (methylenetetrahydrofolate reductase): ISO from CTD PMID:16832597
- Col3a1 (collagen type III alpha 1 chain): IDA PMID:10373016

Identifier: DOID:9004563
Synonyms: Maxillofacial Abnormality
Parent terms: is a Stomatognathic System Abnormalities; is a Craniofacial Abnormalities
Child terms with annotated genes: autosomal recessive Robinow syndrome (2); cherubism (2); oblique facial clefting 1 (1); Abruzzo-Erickson syndrome (1); Jaw Abnormalities (503)
